Organism: Homo sapiens
Source: Enrichr library Rare Diseases AutoRIF Gene Lists
Set type: genes associated with a disease
Resource: https://amp.pharm.mssm.edu/geneshot/

Genes (106):
ABCB1 ABCG2 ABL1 ABO ADA ADM AKT1 ALK APC BAX BCL2 BCL2L1 BCR BID BTK C3 C6 CA2 CASP3 CASP8 CCL2 CCND1 CD14 CD19 CD2
CD22 CD24 CD27 CD28 CD33 CD34 CD38 CD4 CD40 CD44 CD5 CD68 CD79A CD79B CD86 CD9 CDA CDKN1A CDKN2A CIC CRP CSF3R CXCL12 CXCR4 EFS
EPO FAS FASLG FGF2 FGFR3 FLT3 GAL GAN GPI HGF HLA-A ICAM1 IL10 IL6 IRF4 JAK2 KIT LIF LIFR LPL LYN MAF MCL1 MIP MKI67
MPO MTHFR MTOR MYC NODAL OSM PAX5 PGP PML POLE POMC PRDM1 REN RHO SCT SDC1 SLC19A1 SRC STAT1 STAT3 SYK TAT TF TG TGFB1
TNF TP53 TPO TTPA VEGFA ZAP70

Gene set: Plasma cell leukemia
